GO term: positive regulation of cholesterol transport
Species: Mus musculus
Database: Gene Ontology annotations
Description: Any process that activates or increases the frequency, rate or extent of the directed movement of cholesterol into, out of or within a cell, or between cells, by means of some agent such as a transporter or pore.
Identifier: GO:0032376
Synonyms: up regulation of cholesterol transport; up-regulation of cholesterol transport; upregulation of cholesterol transport
Parent terms: is a positive regulation of sterol transport; is a regulation of cholesterol transport
Regulates: positively regulates cholesterol transport
Child terms with annotated genes: positive regulation of cholesterol efflux (29); positive regulation of intracellular cholesterol transport (3); positive regulation of reverse cholesterol transport (2); positive regulation of cholesterol import (5)
Aspect: biological process
Evidence codes: IDA direct assay; IEA electronic annotation; ISO sequence orthology; ISS sequence or structural similarity

Genes annotated directly (8):
- Abca12 (ATP-binding cassette, sub-family A member 12): involved in, IEA
- Lrp1 (low density lipoprotein receptor-related protein 1): involved in, IEA
- Lipg (lipase G, endothelial type): involved in, IEA; ISO
- Abca13 (ATP-binding cassette, sub-family A member 13): involved in, IDA PMID:33478937; IEA; ISO
- Nr1h2 (nuclear receptor subfamily 1, group H, member 2): involved in, ISO
- Pparg (peroxisome proliferator activated receptor gamma): acts upstream of, ISO
- Abcb4 (ATP-binding cassette, sub-family B member 4): involved in, ISS; IEA; ISO
- Nr1h3 (nuclear receptor subfamily 1, group H, member 3): involved in, IEA; ISO

Complexes and other annotated entities (1):
- Prolow-density lipoprotein receptor-related protein 1 complex: involved in, IDA PMID:19718435

Further genes annotated to more specific terms (31):
- Abca1 (ATP-binding cassette, sub-family A member 1)
- Abca3 (ATP-binding cassette, sub-family A member 3)
- Abca5 (ATP-binding cassette, sub-family A member 5)
- Abca7 (ATP-binding cassette, sub-family A member 7)
- Abca8a (ATP-binding cassette, sub-family A member 8a)
- Abca8b (ATP-binding cassette, sub-family A member 8b)
- Abcg1 (ATP binding cassette subfamily G member 1)
- Abcg4 (ATP binding cassette subfamily G member 4)
- Adipoq (adiponectin, C1Q and collagen domain containing)
- Anxa2 (annexin A2)
- Apoa1 (apolipoprotein A-I)
- Apoe (apolipoprotein E)
- Cav1 (caveolin 1, caveolae protein)
- Ces1a (carboxylesterase 1A)
- Ces1e (carboxylesterase 1E)
- Ces1f (carboxylesterase 1F)
- Ces1g (carboxylesterase 1G)
- Commd1 (COMM domain containing 1)
- Eepd1 (endonuclease/exonuclease/phosphatase family domain containing 1)
- Gps2 (G protein pathway suppressor 2)
- Ldlrap1 (low density lipoprotein receptor adaptor protein 1)
- Mpo (myeloperoxidase)
- Nfkb1 (nuclear factor of kappa light polypeptide gene enhancer in B cells 1, p105)
- Pltp (phospholipid transfer protein)
- Pon1 (paraoxonase 1)
- Ptch1 (patched 1)
- Scp2 (sterol carrier protein 2, liver)
- Sirt1 (sirtuin 1)
- Trem2 (triggering receptor expressed on myeloid cells 2)
- Washc1 (WASH complex subunit 1)
- Zdhhc8 (zinc finger, DHHC domain containing 8)
